Organism: Mus musculus (genes given as human orthologs)
Source: Harmonizome dataset MPO Gene-Phenotype Associations
Set type: phenotype
Association: gene-phenotype associations from phenotyping studies of knockout mice
Measurement: association by various assays depending on phenotype

Genes (75):
- RYR2 (ryanodine receptor 2)
- GRHL3 (grainyhead like transcription factor 3)
- KRAS (KRas proto-oncogene, GTPase)
- DHCR7 (7-dehydrocholesterol reductase)
- SRSF10 (serine and arginine rich splicing factor 10)
- STAT3 (signal transducer and activator of transcription 3)
- IRS1 (insulin receptor substrate 1)
- GRK2 (G protein-coupled receptor kinase 2)
- DLG1 (discs large MAGUK scaffold protein 1)
- BIRC6 (baculoviral IAP repeat containing 6)
- CSF2 (colony stimulating factor 2)
- SHH (sonic hedgehog signaling molecule)
- FGFRL1 (fibroblast growth factor receptor like 1)
- CHD2 (chromodomain helicase DNA binding protein 2)
- TBP (TATA-box binding protein)
- SAV1 (salvador family WW domain containing protein 1)
- ATMIN (ATM interactor)
- DHRS3 (dehydrogenase/reductase 3)
- MAML1 (mastermind like transcriptional coactivator 1)
- GHR (growth hormone receptor)
- EEF2 (eukaryotic translation elongation factor 2)
- CELF1 (CUGBP Elav-like family member 1)
- UTF1 (undifferentiated embryonic cell transcription factor 1)
- NABP2 (nucleic acid binding protein 2)
- IFT25 (intraflagellar transport 25)
- PSEN1 (presenilin 1)
- RAD23B (RAD23 nucleotide excision repair protein B)
- NEDD4 (NEDD4 E3 ubiquitin protein ligase)
- JMJD6 (jumonji domain containing 6, arginine demethylase and lysine hydroxylase)
- DLK1 (delta like non-canonical Notch ligand 1)
- FANCD2 (FA complementation group D2)
- XPA (XPA, DNA damage recognition and repair factor)
- NOS3 (nitric oxide synthase 3)
- SIN3B (SIN3 transcription regulator family member B)
- MCM4 (minichromosome maintenance complex component 4)
- GJB2 (gap junction protein beta 2)
- SSR3 (signal sequence receptor subunit 3)
- ONECUT1 (one cut homeobox 1)
- GAB1 (GRB2 associated binding protein 1)
- HSD17B2 (hydroxysteroid 17-beta dehydrogenase 2)
- XRCC4 (X-ray repair cross complementing 4)
- ERVFRD-1 (endogenous retrovirus group FRD member 1, envelope)
- SMPD3 (sphingomyelin phosphodiesterase 3)
- FOXJ1 (forkhead box J1)
- PDS5B (PDS5 cohesin associated factor B)
- PSAT1 (phosphoserine aminotransferase 1)
- PTGES3 (prostaglandin E synthase 3)
- PAK1IP1 (PAK1 interacting protein 1)
- ALKBH1 (alkB homolog 1, histone H2A dioxygenase)
- RPSA (ribosomal protein SA)
- PDS5A (PDS5 cohesin associated factor A)
- IGF2BP1 (insulin like growth factor 2 mRNA binding protein 1)
- PIK3CA (phosphatidylinositol-4,5-bisphosphate 3-kinase catalytic subunit alpha)
- VANGL2 (VANGL planar cell polarity protein 2)
- CUL7 (cullin 7)
- FST (follistatin)
- PICALM (phosphatidylinositol binding clathrin assembly protein)
- JARID2 (jumonji and AT-rich interaction domain containing 2)
- CRTAP (cartilage associated protein)
- HNRNPD (heterogeneous nuclear ribonucleoprotein D)
- IGF2 (insulin like growth factor 2)
- RTL1 (retrotransposon Gag like 1)
- SP2 (Sp2 transcription factor)
- PDGFA (platelet derived growth factor subunit A)
- XRCC5 (X-ray repair cross complementing 5)
- BRCA2 (BRCA2 DNA repair associated)
- ESX1 (ESX homeobox 1)
- FGF8 (fibroblast growth factor 8)
- SC5D (sterol-C5-desaturase)
- MITF (melanocyte inducing transcription factor)
- CUL4B (cullin 4B)
- ERCC1 (ERCC excision repair 1, endonuclease non-catalytic subunit)
- MEG3 (maternally expressed 3)
- RYR1 (ryanodine receptor 1)
- ZEB1 (zinc finger E-box binding homeobox 1)

Gene list: fetal growth retardation
slow or limited development during the fetal period (sensu Mus: from E14 through birth) (Mammalian Phenotype Ontology, MP_0004201)
Link: http://www.informatics.jax.org/searches/Phat.cgi?id=MP:0004201
